# hsa-miR-216a-5p

Organism: Homo sapiens
Source: DIANA-TarBase v9

Genes raised by the microRNA, by Western Blot (3):
CTNNB1, SNAI1, TGFBR1

Targets supported by HITS-CLIP (55):
- APOLD1 (apolipoprotein L domain containing 1)
- ARMCX5-GPRASP2 (ARMCX5-GPRASP2 readthrough)
- ATRX (ATRX chromatin remodeler)
- CARMIL2 (capping protein regulator and myosin 1 linker 2)
- CDK12 (cyclin dependent kinase 12)
- CNTN1 (contactin 1)
- CUX2 (cut like homeobox 2)
- DDHD1 (DDHD domain containing 1)
- DENND5A (DENN domain containing 5A)
- DPP6 (dipeptidyl peptidase like 6)
- DYRK1A (dual specificity tyrosine phosphorylation regulated kinase 1A)
- DYRK2 (dual specificity tyrosine phosphorylation regulated kinase 2)
- DZIP3 (DAZ interacting zinc finger protein 3)
- EML1 (EMAP like 1)
- ENSG00000285542
- EPHA5 (EPH receptor A5)
- ERBIN (erbb2 interacting protein)
- FAT3 (FAT atypical cadherin 3)
- FNDC3B (fibronectin type III domain containing 3B)
- GPBP1L1 (GC-rich promoter binding protein 1 like 1)
- GPRASP3 (G protein-coupled receptor associated sorting protein family member 3)
- GRAMD1A (GRAM domain containing 1A)
- INTU (inturned planar cell polarity protein)
- JMJD6 (jumonji domain containing 6, arginine demethylase and lysine hydroxylase)
- KBTBD2 (kelch repeat and BTB domain containing 2)
- KCNT2 (potassium sodium-activated channel subfamily T member 2)
- KMT2A (lysine methyltransferase 2A)
- LUZP1 (leucine zipper protein 1)
- MACF1 (microtubule actin crosslinking factor 1)
- MAP1B (microtubule associated protein 1B)
- MAP2 (microtubule associated protein 2)
- MYLIP (myosin regulatory light chain interacting protein)
- NSD3 (nuclear receptor binding SET domain protein 3)
- NUAK1 (NUAK family kinase 1)
- PALS2 (protein associated with LIN7 2, MAGUK p55 family member)
- PPARGC1B (PPARG coactivator 1 beta)
- PPFIA1 (PPFI scaffold protein A1)
- PRKCE (protein kinase C epsilon)
- PRP4K (pre-mRNA processing factor kinase PRP4K)
- RAB11FIP4 (RAB11 family interacting protein 4)
- SCAF8 (SR-related CTD associated factor 8)
- SERPINI1 (serpin family I member 1)
- SGPP2 (sphingosine-1-phosphate phosphatase 2)
- SLC36A1 (solute carrier family 36 member 1)
- SNAP23 (synaptosome associated protein 23)
- SNAP29 (synaptosome associated protein 29)
- SOS2 (SOS Ras/Rho guanine nucleotide exchange factor 2)
- SPART (spartin)
- TNC (tenascin C)
- TTLL7 (tubulin tyrosine ligase like 7)
- USP46 (ubiquitin specific peptidase 46)
- VIM (vimentin)
- WIPF3 (WAS/WASL interacting protein family member 3)
- ZFHX4 (zinc finger homeobox 4)
- ZSCAN21 (zinc finger and SCAN domain containing 21)

Targets supported by HITS-CLIP, PAR-CLIP (1):
PEDS1-UBE2V1

Targets supported by HITS-CLIP, PAR-CLIP, sRNA-Seq (1):
KHSRP

Targets supported by HITS-CLIP, sRNA-Seq (22):
TXNRD1 PTP4A1 DDX47 KRT18 NUDC ZDHHC6 PRKACA ATP5MC3 LOC128125822 IMMT DDB1 BEX3 TSPYL1 GPD2 IDI1 STT3B UBE2V1 RPS8 MYDGF TSC22D3 RAB1A SYNCRIP

Targets supported by Immunofluorescence, Western Blot (1):
CDH1

Targets supported by Luciferase Reporter Assay (2):
- CD44 (CD44 molecule (IN blood group))
- CDC42 (cell division cycle 42)

Targets supported by Luciferase Reporter Assay, Western Blot (2):
- PTEN (phosphatase and tensin homolog)
- SMAD7 (SMAD family member 7)

Targets supported by PAR-CLIP (22):
- FAM222B (family with sequence similarity 222 member B)
- CLDND1 (claudin domain containing 1)
- DUSP14 (dual specificity phosphatase 14)
- DDIAS (DNA damage induced apoptosis suppressor)
- ZNF738 (zinc finger protein 738)
- SLC30A1 (solute carrier family 30 member 1)
- TMEM41B (transmembrane protein 41B)
- ALAS1 (5'-aminolevulinate synthase 1)
- SRRD (SRR1 domain containing)
- POLR1A (RNA polymerase I subunit A)
- DUSP5 (dual specificity phosphatase 5)
- BACE2 (beta-secretase 2)
- KRAS (KRas proto-oncogene, GTPase)
- FGFR1OP2 (FGFR1 oncogene partner 2)
- NR2C2 (nuclear receptor subfamily 2 group C member 2)
- CCDC134 (coiled-coil domain containing 134)
- ROR1 (ROR family WNT receptor 1)
- RIMOC1 (RAB7A interacting MON1-CCZ1 complex subunit 1)
- HMGXB4 (HMG-box containing 4)
- NLK (nemo like kinase)
- NETO2 (neuropilin and tolloid like 2)
- USPL1 (ubiquitin specific peptidase like 1)

Targets supported by PAR-CLIP, sRNA-Seq (25):
- MED13 (mediator complex subunit 13)
- ACTR3 (actin related protein 3)
- ATL3 (atlastin GTPase 3)
- RARA (retinoic acid receptor alpha)
- SF1 (splicing factor 1)
- RABEPK (Rab9 effector protein with kelch motifs)
- EZR (ezrin)
- GSR (glutathione-disulfide reductase)
- SLC71A2 (solute carrier family 71 member 2)
- DBNDD2 (dysbindin domain containing 2)
- CBS (cystathionine beta-synthase)
- SNRNP200 (small nuclear ribonucleoprotein U5 subunit 200)
- HSPD1 (heat shock protein family D (Hsp60) member 1)
- ZNF622 (zinc finger protein 622)
- CERS2 (ceramide synthase 2)
- TRIM28 (tripartite motif containing 28)
- PSMD7 (proteasome 26S subunit, non-ATPase 7)
- ASPSCR1 (ASPSCR1 tether for SLC2A4, UBX domain containing)
- PRC1 (protein regulator of cytokinesis 1)
- BRK1 (BRICK1 subunit of SCAR/WAVE actin nucleating complex)
- EPRS1 (glutamyl-prolyl-tRNA synthetase 1)
- NUFIP2 (nuclear FMR1 interacting protein 2)
- PERP (p53 apoptosis effector related to PMP22)
- SUPT5H (SPT5 homolog, DSIF elongation factor subunit)
- SRSF2 (serine and arginine rich splicing factor 2)
